GO term: cytidine kinase activity
Species: Bos taurus
Database: Gene Ontology annotations
Description: Catalysis of the reaction: ATP + cytidine = ADP + CMP.
Identifier: GO:0043771
Parent terms: is a nucleoside kinase activity
Aspect: molecular function
Evidence codes: IEA electronic annotation; ISS sequence or structural similarity

Genes annotated directly (4):
- DCK (deoxycytidine kinase): enables, IEA
- UCK1 (uridine-cytidine kinase 1): enables, ISS; IEA
- UCK2 (uridine-cytidine kinase 2): enables, IEA
- UCKL1 (uridine-cytidine kinase 1 like 1): enables, IEA
